Organism: Homo sapiens
Source: miEAA, miRTarBase mature

microRNAs (23):
- hsa-miR-101-3p
- hsa-miR-1277-5p
- hsa-miR-146b-3p
- hsa-miR-190a-3p
- hsa-miR-218-5p
- hsa-miR-223-5p
- hsa-miR-26b-5p
- hsa-miR-30a-5p
- hsa-miR-3689d
- hsa-miR-377-5p
- hsa-miR-455-3p
- hsa-miR-499a-3p
- hsa-miR-499b-3p
- hsa-miR-5011-5p
- hsa-miR-574-5p
- hsa-miR-6086
- hsa-miR-6499-3p
- hsa-miR-6516-5p
- hsa-miR-6779-3p
- hsa-miR-6807-5p
- hsa-miR-6851-5p
- hsa-miR-6867-5p
- hsa-miR-7847-3p

microRNA set: RARS2
